Organism: Homo sapiens
Source: miEAA, miRWalk GO mature

microRNAs (39):
- hsa-let-7a-5p
- hsa-let-7b-5p
- hsa-miR-124-3p
- hsa-miR-146a-5p
- hsa-miR-146b-5p
- hsa-miR-151a-3p
- hsa-miR-155-5p
- hsa-miR-15a-5p
- hsa-miR-16-5p
- hsa-miR-193b-3p
- hsa-miR-195-5p
- hsa-miR-196a-5p
- hsa-miR-199a-5p
- hsa-miR-200c-3p
- hsa-miR-21-5p
- hsa-miR-210-3p
- hsa-miR-218-5p
- hsa-miR-221-3p
- hsa-miR-223-3p
- hsa-miR-23b-3p
- hsa-miR-24-3p
- hsa-miR-26b-5p
- hsa-miR-296-3p
- hsa-miR-30e-3p
- hsa-miR-30e-5p
- hsa-miR-320a-3p
- hsa-miR-324-5p
- hsa-miR-335-5p
- hsa-miR-373-3p
- hsa-miR-375-3p
- hsa-miR-383-5p
- hsa-miR-423-5p
- hsa-miR-615-3p
- hsa-miR-7-5p
- hsa-miR-9-5p
- hsa-miR-92a-3p
- hsa-miR-93-5p
- hsa-miR-96-5p
- hsa-miR-98-5p

microRNA set: GO0032481 positive regulation of type i interferon production
